# Reduced contrast sensitivity

Organism: Homo sapiens
Source: Human Phenotype Ontology gene annotations

An abnormality in perception of contrast. Spatial contrast is a physical dimension referring to the light-dark transition of a border or an edge in an image that delineates the existence of a pattern or an object. Contrast sensitivity refers to a measure of how much contrast a person requires to see a target. Contrast-sensitivity measurements differ from acuity measurements; acuity is a measure of the spatial-resolving ability of the visual system under conditions of very high contrast, whereas contrast sensitivity is a measure of the threshold contrast for seeing a target.

Genes with this phenotype in their diseases (17):
- USH2A (usherin): Usher syndrome type 2 (ORPHA:231178, occasional)
- MT-ATP6 (mitochondrially encoded ATP synthase 6): Leber hereditary optic neuropathy (ORPHA:104, occasional)
- NDUFS2 (NADH:ubiquinone oxidoreductase core subunit S2): Leber hereditary optic neuropathy (ORPHA:104, occasional)
- MT-ND4L (mitochondrially encoded NADH 4L dehydrogenase): Leber hereditary optic neuropathy (ORPHA:104, occasional)
- MT-ND1 (mitochondrially encoded NADH dehydrogenase 1): Leber hereditary optic neuropathy (ORPHA:104, occasional)
- WHRN (whirlin): Usher syndrome type 2 (ORPHA:231178, occasional)
- MT-ND4 (mitochondrially encoded NADH dehydrogenase 4): Leber hereditary optic neuropathy (ORPHA:104, occasional)
- MT-ND5 (mitochondrially encoded NADH dehydrogenase 5): Leber hereditary optic neuropathy (ORPHA:104, occasional)
- MYO7A (myosin VIIA): Usher syndrome type 2 (ORPHA:231178, occasional)
- PDZD7 (PDZ domain containing 7): Usher syndrome type 2 (ORPHA:231178, occasional)
- MT-ND2 (mitochondrially encoded NADH dehydrogenase 2): Leber hereditary optic neuropathy (ORPHA:104, occasional)
- MT-ND6 (mitochondrially encoded NADH dehydrogenase 6): Leber hereditary optic neuropathy (ORPHA:104, occasional)
- MT-CO1 (mitochondrially encoded cytochrome c oxidase I): Leber hereditary optic neuropathy (ORPHA:104, occasional)
- MT-CO3 (mitochondrially encoded cytochrome c oxidase III): Leber hereditary optic neuropathy (ORPHA:104, occasional)
- ADGRV1 (adhesion G protein-coupled receptor V1): Usher syndrome type 2 (ORPHA:231178, occasional)
- MT-CYB (mitochondrially encoded cytochrome b): Leber hereditary optic neuropathy (ORPHA:104, occasional)
- DNAJC30 (DnaJ heat shock protein family (Hsp40) member C30): Leber hereditary optic neuropathy (ORPHA:104, occasional)

Identifier: HP:0032036
Synonyms: Abnormal contrast sensitivity
Parent terms: is a Abnormality of vision
